Organism: Bos taurus
Source: Gene Ontology annotations
Aspect: biological process
Evidence codes: IEA electronic annotation

Genes annotated directly (1):
- ADGRG1 (adhesion G protein-coupled receptor G1): involved in, IEA

GO term: seminiferous tubule development
The reproductive developmental process whose specific outcome is the progression of the seminiferous tubule over time, from its formation to the mature structure. Seminiferous tubules are ducts located in the testicles, and are the specific location of meiosis, and the subsequent creation of gametes, namely spermatozoa.
Identifier: GO:0072520
Parent terms: is a tube development; is a reproductive structure development; is a animal gross anatomical part developmental process; part of male gonad development
